Organism: Drosophila melanogaster
Source: Alliance of Genome Resources disease annotations
Evidence codes: IEA electronic annotation

Associated genes (1):
- coro (Coronin): implicated via orthology, IEA based on CORO1A (Hsa)

Disease: coronin-1A deficiency
A severe combined immunodeficiency that is an actin regulator when mutated results in SCID through inhibition of thymic egress of mature thymocytes into peripheral lymphoid organs.
Identifier: DOID:0060019
Synonyms: CORO1A-RELATED CONDITION; IMD8; immunodeficiency 8; immunodeficiency-8 with lymphoproliferation; SEVERE COMBINED IMMUNODEFICIENCY DUE TO CORO1A DEFICIENCY
Parent terms: is a severe combined immunodeficiency
